# ATP transport

Organism: Caenorhabditis elegans
Source: Gene Ontology annotations
Aspect: biological process
Evidence codes: IBA biological aspect of ancestor

The directed movement of ATP, adenosine triphosphate, into, out of or within a cell, or between cells, by means of some agent such as a transporter or pore.

Genes annotated directly (1):
- vnut-1 (Major facilitator superfamily (MFS) profile domain-containing protein): involved in, IBA

Further genes annotated to more specific terms (9):
ant-1.1 ant-1.2 ant-1.3 ant-1.4 C47E12.2 clhm-1 dif-1 F25B4.7 R07E3.4

Identifier: GO:0015867
Parent terms: is a purine ribonucleotide transport; is a adenine nucleotide transport
Child terms with annotated genes: ATP export (1); mitochondrial ATP transmembrane transport (8)
